PIP(18:2(9Z,12Z)/16:0)
Homo sapiens, Harmonizome dataset HMDB Metabolites of Enzymes

Link: http://www.hmdb.ca/metabolites/HMDB09983
Set type: metabolite
Association: protein-metabolite associations by manual literature curation
Measurement: association by literature curation

Genes (80):
- ATP9A (ATPase phospholipid transporting 9A)
- PIGW (phosphatidylinositol glycan anchor biosynthesis class W)
- PITPNM2 (phosphatidylinositol transfer protein membrane associated 2)
- PLSCR3 (phospholipid scramblase 3)
- ATP8B2 (ATPase phospholipid transporting 8B2)
- PLCB1 (phospholipase C beta 1)
- ATP10B (ATPase phospholipid transporting 10B (putative))
- PLCD3 (phospholipase C delta 3)
- PIGN (phosphatidylinositol glycan anchor biosynthesis class N)
- PIGT (phosphatidylinositol glycan anchor biosynthesis class T)
- CAVIN2 (caveolae associated protein 2)
- PLCZ1 (phospholipase C zeta 1)
- ATP11C (ATPase phospholipid transporting 11C (ATP11C blood group))
- PIGB (phosphatidylinositol glycan anchor biosynthesis class B)
- PIGU (phosphatidylinositol glycan anchor biosynthesis class U)
- PIGH (phosphatidylinositol glycan anchor biosynthesis class H)
- PIGF (phosphatidylinositol glycan anchor biosynthesis class F)
- ATP11B (ATPase phospholipid transporting 11B (putative))
- PLA1A (phospholipase A1 member A)
- PLSCR5 (phospholipid scramblase family member 5)
- PIP4P1 (phosphatidylinositol-4,5-bisphosphate 4-phosphatase 1)
- PISD (phosphatidylserine decarboxylase)
- PTEN (phosphatase and tensin homolog)
- ATP8B1 (ATPase phospholipid transporting 8B1)
- PITPNM1 (phosphatidylinositol transfer protein membrane associated 1)
- PIGO (phosphatidylinositol glycan anchor biosynthesis class O)
- PLCH1 (phospholipase C eta 1)
- ATP8B4 (ATPase phospholipid transporting 8B4 (putative))
- PLCXD1 (phosphatidylinositol specific phospholipase C X domain containing 1)
- PLCH2 (phospholipase C eta 2)
- PLTP (phospholipid transfer protein)
- PIK3CG (phosphatidylinositol-4,5-bisphosphate 3-kinase catalytic subunit gamma)
- PIK3CA (phosphatidylinositol-4,5-bisphosphate 3-kinase catalytic subunit alpha)
- ATP10D (ATPase phospholipid transporting 10D (putative))
- PIGV (phosphatidylinositol glycan anchor biosynthesis class V)
- PLCD4 (phospholipase C delta 4)
- PITPNA (phosphatidylinositol transfer protein alpha)
- PIK3CD (phosphatidylinositol-4,5-bisphosphate 3-kinase catalytic subunit delta)
- ACAP1 (ArfGAP with coiled-coil, ankyrin repeat and PH domains 1)
- PITPNC1 (phosphatidylinositol transfer protein cytoplasmic 1)
- INPPL1 (inositol polyphosphate phosphatase like 1)
- PIK3C3 (phosphatidylinositol 3-kinase catalytic subunit type 3)
- ATP8A1 (ATPase phospholipid transporting 8A1)
- PLEKHA8 (pleckstrin homology domain containing A8)
- PLCB3 (phospholipase C beta 3)
- PLCG1 (phospholipase C gamma 1)
- PLSCR4 (phospholipid scramblase 4)
- ATP11A (ATPase phospholipid transporting 11A)
- PLSCR1 (phospholipid scramblase 1)
- PIK3CB (phosphatidylinositol-4,5-bisphosphate 3-kinase catalytic subunit beta)
- PIGQ (phosphatidylinositol glycan anchor biosynthesis class Q)
- PLCB4 (phospholipase C beta 4)
- TPTE2 (transmembrane phosphoinositide 3-phosphatase and tensin homolog 2)
- PITPNM3 (PITPNM family member 3)
- PIGS (phosphatidylinositol glycan anchor biosynthesis class S)
- ASAP1 (ArfGAP with SH3 domain, ankyrin repeat and PH domain 1)
- PIGM (phosphatidylinositol glycan anchor biosynthesis class M)
- PIGC (phosphatidylinositol glycan anchor biosynthesis class C)
- PIGX (phosphatidylinositol glycan anchor biosynthesis class X)
- INPP5D (inositol polyphosphate-5-phosphatase D)
- PLCE1 (phospholipase C epsilon 1)
- PIGG (phosphatidylinositol glycan anchor biosynthesis class G (EMM blood group))
- PTDSS1 (phosphatidylserine synthase 1)
- PLCG2 (phospholipase C gamma 2)
- PLSCR2 (phospholipid scramblase 2)
- PTDSS2 (phosphatidylserine synthase 2)
- PLCXD3 (phosphatidylinositol specific phospholipase C X domain containing 3)
- PREX1 (phosphatidylinositol-3,4,5-trisphosphate dependent Rac exchange factor 1)
- PIGA (phosphatidylinositol glycan anchor biosynthesis class A)
- PLCB2 (phospholipase C beta 2)
- ATP10A (ATPase phospholipid transporting 10A (putative))
- PIGY (phosphatidylinositol glycan anchor biosynthesis class Y)
- PLCXD2 (phosphatidylinositol specific phospholipase C X domain containing 2)
- PIGL (phosphatidylinositol glycan anchor biosynthesis class L)
- ATP8B3 (ATPase phospholipid transporting 8B3)
- ATP8A2 (ATPase phospholipid transporting 8A2)
- PIP4P2 (phosphatidylinositol-4,5-bisphosphate 4-phosphatase 2)
- PLCD1 (phospholipase C delta 1)
- PITPNB (phosphatidylinositol transfer protein beta)
- PIGZ (phosphatidylinositol glycan anchor biosynthesis class Z (Gwada blood group))
